Organism: Mus musculus
Source: MSigDB 2026.2.Mm, GO cellular component

Members (9):
Atg14 Emc6 Trim12c Trim30a Trim30c Trim30d Trim5 Ulk1 Zfyve1

Set: GOCC_OMEGASOME
omegasome
Exact source: GO:1990462
